Organism: Xenopus laevis
Source: Alliance of Genome Resources disease annotations
Evidence codes: IEA electronic annotation

Associated genes (2):
- acvr2b.S (activin A receptor type 2B S homeolog): implicated via orthology, IEA based on ACVR2B (Hsa)
- acvr2b.L (activin A receptor type 2B L homeolog): implicated via orthology, IEA based on ACVR2B (Hsa)

Disease: visceral heterotaxy 4
A visceral heterotaxy that is has material basis in heterozygous mutation in the ACVR2B gene on chromosome 3p22.
Identifier: DOID:0051019
Synonyms: HTX4; Visceral Heterotaxy 4, Autosomal
Parent terms: is a visceral heterotaxy
